# auxotrophy (hemin)

Organism: Candida albicans SC5314
Source: Candida Genome Database phenotype annotations

Genes whose perturbation gives this phenotype (1):
- HEM1 (5-aminolevulinate synthase): null, homozygous diploid, classical genetics, growth is rescued by delta-aminolevulinic acid or by hemin, but not by exogenous ergosterol (indicat PMID:15893902

Parent terms: is a auxotrophy
